Organism: Caenorhabditis elegans
Source: Alliance of Genome Resources disease annotations
Evidence codes: IEA electronic annotation

Associated genes (2):
- mks-5 (Protein fantom): implicated via orthology, IEA based on RPGRIP1L (Hsa)
- glo-4: implicated via orthology, IEA based on RPGR (Hsa), Rpgr (Mmu)

Disease: retinitis pigmentosa 3
A retinitis pigmentosa that has material basis in mutation in the RPGR gene on chromosome Xp11.
Identifier: DOID:0110414
Synonyms: choroidoretinal degeneration with retinal reflex in heterozygous women; Progressive retinal atrophy, X-linked, type 1; Progressive retinal atrophy, X-linked, type 2; retinitis pigmentosa 15; RP15; RP3
Parent terms: is a X-linked monogenic disease; is a retinitis pigmentosa
